Organism: Homo sapiens
Source: miEAA, MNDR precursor

microRNAs (15):
hsa-mir-518b, hsa-mir-185, hsa-mir-145, hsa-mir-490, hsa-mir-30a, hsa-mir-20a, hsa-mir-100, hsa-mir-589, hsa-mir-192, hsa-mir-509-1, hsa-mir-335, hsa-mir-136, hsa-mir-222, hsa-mir-23b, hsa-mir-376a-1

microRNA set: Chondrosarcoma
